Relations of Homo sapiens ATP7A in curated interaction databases, through Pathway Commons

ATP7A interacts with ACIN1 (BioGRID) [PMID 22939629]; ANPEP (BioGRID) [PMID 34709727]; APBB2 (IntAct/BioGRID) [PMID 26186194, 28514442, 33961781]; ARL15 (BioGRID) [PMID 35844135]; ARL5A (BioGRID) [PMID 35844135]; ATG9A (BioGRID) [PMID 34369648]; ATOX1 (BIND/IntAct/BioGRID/HPRD) [PMID 10497213, 10557326, 12679332, 31932435]; BLOC1S6 (IntAct) [PMID 26199316]; C11orf52 (BioGRID) [PMID 34079125]; C11orf87 (BioGRID) [PMID 33961781]; C3AR1 (IntAct/BioGRID) [PMID 28514442, 33961781]; CD3D (BioGRID) [PMID 33961781]; CD83 (IntAct/BioGRID) [PMID 28514442, 33961781]; CD9 (IntAct) [PMID 26686862]; CFTR (IntAct) [PMID 36012204]; CHODL (BioGRID) [PMID 33961781]; CLEC2D (IntAct/BioGRID) [PMID 28514442, 33961781]; CLU (BioGRID) [PMID 21242307]; COG5 (IntAct/BioGRID) [PMID 28514442, 33961781]; COG6 (IntAct/BioGRID) [PMID 28514442, 33961781]; COMMD1 (BioGRID) [PMID 22130675]; CP (HPRD) [PMID 11040994]; CX3CL1 (BioGRID) [PMID 33961781]; DBH (IntAct) [PMID 26199316]; DIRAS3 (BioGRID) [PMID 34079125].
ATP7A interacts with DNAJB2 (BioGRID) [PMID 26186194, 33961781]; DNAJC5 (BioGRID) [PMID 33957083]; DPP4 (BioGRID) [PMID 34709727]; DTNBP1 (IntAct) [PMID 26199316]; FOXF2 (BioGRID) [PMID 33961781]; FURIN (BioGRID) [PMID 33961781]; GJA1 (BioGRID) [PMID 34079125]; GJD3 (BioGRID) [PMID 34079125]; GLRX (BioGRID) [PMID 16884690]; HCST (BioGRID) [PMID 33961781]; HNRNPD (IntAct/BioGRID) [PMID 30021884]; HRAS (BioGRID) [PMID 30442766]; IFT27 (BioGRID) [PMID 33961781]; IGHM (BioGRID) [PMID 33961781]; ITM2A (IntAct/BioGRID) [PMID 28514442, 33961781]; KCNK3 (IntAct) [PMID 36012204]; KDR (BioGRID) [PMID 34035268]; KLK12 (BioGRID) [PMID 33961781]; KLRD1 (BioGRID) [PMID 33961781]; KRAS (BioGRID) [PMID 30442766, 34079125]; LAGE3 (BioGRID) [PMID 33961781]; LAMP1 (BioGRID) [PMID 34079125]; LAMP2 (BioGRID) [PMID 34079125]; LAMP3 (IntAct/BioGRID) [PMID 28514442, 34079125]; LAMTOR1 (BioGRID) [PMID 34079125].
ATP7A interacts with LGALS9 (BioGRID) [PMID 26186194]; LOX (IntAct) [PMID 31932435]; LY6G5C (BioGRID) [PMID 33961781]; LYN (BioGRID) [PMID 34079125]; MGARP (BioGRID) [PMID 33961781]; NCR3LG1 (IntAct/BioGRID) [PMID 28514442, 33961781]; NHERF2 (BioGRID) [PMID 33961781]; NRAS (BioGRID) [PMID 30442766]; NTRK1 (BioGRID) [PMID 25921289]; NUBP1 (BioGRID) [PMID 33961781]; OCLN (BioGRID) [PMID 34079125]; OR10H1 (BioGRID) [PMID 33961781]; ORAI1 (BioGRID) [PMID 33961781]; PCDHGB1 (BioGRID) [PMID 33961781]; PDZD11 (IntAct/BioGRID/HPRD) [PMID 16051599]; PLK1 (IntAct/BioGRID) [PMID 26496610]; POLR2J (BioGRID) [PMID 33961781]; PSCA (BioGRID) [PMID 33961781]; RAB29 (IntAct/BioGRID) [PMID 28514442, 33961781]; RAB2A (BioGRID) [PMID 34079125]; RAB35 (BioGRID) [PMID 34079125]; RAB4A (BioGRID) [PMID 34079125]; RAB5C (BioGRID) [PMID 34079125]; RAB7A (BioGRID) [PMID 34432599]; RAC1 (BioGRID) [PMID 31871319].
ATP7A interacts with RAC3 (BioGRID) [PMID 31871319]; RHOA (BioGRID) [PMID 31871319]; RHOB (BioGRID) [PMID 31871319, 34079125]; RHOC (BioGRID) [PMID 31871319]; RHOF (BioGRID) [PMID 31871319]; RPS27 (IntAct/BioGRID) [PMID 28514442, 33961781]; SEMA4C (BioGRID) [PMID 33961781]; SNX27 (BioGRID) [PMID 31541095]; STX7 (BioGRID) [PMID 34079125]; TACR3 (BioGRID) [PMID 33961781]; TGOLN2 (IntAct/BioGRID) [PMID 29568061]; TMEM130 (BioGRID) [PMID 33961781]; TMEM17 (IntAct/BioGRID) [PMID 26638075]; TMEM59 (BioGRID) [PMID 33961781]; TSPAN16 (BioGRID) [PMID 33961781]; VIRMA (BioGRID) [PMID 29507755]; WHAMMP3 (BioGRID) [PMID 33961781].